Organism: Drosophila melanogaster
Source: Alliance of Genome Resources curated wild-type expression

Genes expressed here (9):
- Csp (Cysteine string protein): (third instar larval stage, immunohistochemistry) PMID:20626565
- Ip6k (Inositol hexakisphosphate kinase): (third instar larval stage, in situ reporter)
- shakB (shaking B): (embryonic stage 14, RNA in situ) PMID:10079511
- cact (cactus): (wandering third instar larval stage, immunohistochemistry) PMID:12532402
- spz5 (spatzle 5): (embryonic stage, RNA in situ) PMID:19018662
- NT1 (Neurotrophin 1): (embryonic stage, RNA in situ) PMID:19018662
- CaMKII (Calcium/calmodulin-dependent protein kinase II): (embryonic stage 17, immunohistochemistry) PMID:12617966; (embryonic stage 17(iv), immunohistochemistry) PMID:12617966
- l(3)H94 (lethal (3) H94): (embryonic stage 14, in situ reporter) PMID:9331349; (embryonic stage 13, in situ reporter) PMID:9331349; 3 more
- dl (dorsal): (wandering third instar larval stage, immunohistochemistry) PMID:12532402

Further genes annotated to more specific terms (3):
- NetB (Netrin-B)
- nSyb (neuronal Synaptobrevin)
- Ptx1 (Ptx1)

Structure: muscle cell of A1-7 ventral longitudinal muscle 3
Any muscle cell (FBbt:00005074) that is part of some A1-7 ventral longitudinal muscle 3 (FBbt:00058432).
Identifier: FBbt:00000604
Synonyms: A1-7 vio2 cell; A1-7 VL3 cell; muscle cell of A1-7 ventral internal oblique 2
Parent terms: is a A1-7 ventral longitudinal muscle cell; is a muscle cell of ventral longitudinal muscle 3; part of A1-7 ventral longitudinal muscle 3
Child terms with annotated genes: muscle cell of abdominal 1 ventral longitudinal muscle 3 (2); muscle cell of abdominal 2 ventral longitudinal muscle 3 (1); muscle cell of abdominal 7 ventral longitudinal muscle 3 (1)
